Gene list: Acute Confusional Senile Dementia
Species: Homo sapiens
Database: Enrichr library DisGeNET
Set type: genes associated with a disease
Resource: https://www.disgenet.org

Genes (84):
APBB2 TPP1 PCDH11X CR1 DHCR24 CST3 BDNF TFAM CHRNB2 RELN IGF1R VSNL1 BAX ABI3 SLC30A4 PSEN2 HMOX1 ACHE PICALM PLAU TPI1 HLA-DRB5 BCL2 BIN1 ACE
DPYSL2 NCSTN HFE IGF2 CD2AP MIR146A TREM2 LEP MTHFR GAPDHS CYP2D6 SORL1 CASP3 TF CYP46A1 TNF NOS3 INS ENO1 IDE PAXIP1 CLU NPY ABCA7 MS4A4A
PPARG BACE1 AMFR IL1B PSEN1 F2 INSR PYY GSK3B EPHA1 CALM1 ARC MAOB SLC30A6 APP SLC2A4 CRH IGF1 SOD2 CHRNA7 ESR1 A2M VEGFA PLCG2 MPO
MAPT CD33 APOE EIF2S1 IGF2R PRNP BCHE BLMH ATP5F1A
